Organism: Homo sapiens
Source: DSigDB
Evidence: approved drug, ChEMBL activity

Targets (29):
- MAPK1 (mitogen-activated protein kinase 1): Potency 25118.9 nM
- RECQL (RecQ like helicase): Potency 35481.3 nM
- ERG (ETS transcription factor ERG): Potency 794.3 nM
- HSP90AA1 (heat shock protein 90 alpha family class A member 1): IC50 173.6 nM; IC50 29270.1 nM
- THRB (thyroid hormone receptor beta): Potency 35481.3 nM; Potency 44668.4 nM; Potency 5011.9 nM
- BLM (BLM RecQ like helicase): Potency 36337.4 nM; Potency 28183.8 nM
- BRCA1 (BRCA1 DNA repair associated): Potency 15848.9 nM
- S100A4 (S100 calcium binding protein A4): AC50 235.0 nM
- HSP90AB1 (heat shock protein 90 alpha family class B member 1): IC50 173.6 nM; IC50 29270.1 nM
- AR (androgen receptor): Potency 12589.3 nM
- POLK (DNA polymerase kappa): Potency 5623.4 nM
- TSG101 (tumor susceptibility 101): Potency 16343.2 nM; Potency 20574.9 nM
- YWHAG (tyrosine 3-monooxygenase/tryptophan 5-monooxygenase activation protein gamma): IC50 781.25 nM
- IDH1 (isocitrate dehydrogenase (NADP(+)) 1): Potency 73.1 nM
- ATAD5 (ATPase family AAA domain containing 5): Potency 3264.3 nM
- POLI (DNA polymerase iota): Potency 35481.3 nM
- ESR1 (estrogen receptor 1): Potency 2511.9 nM
- WRN (WRN RecQ like helicase): Potency 3358.7 nM
- EHMT2 (euchromatic histone lysine methyltransferase 2): Potency 35481.3 nM
- VDR (vitamin D receptor): Potency 8912.5 nM
- TP53 (tumor protein p53): Potency 2511.9 nM
- RXRA (retinoid X receptor alpha): Potency 5623.4 nM
- RORC (RAR related orphan receptor C): Potency 18833.6 nM
- PAX8 (paired box 8): AC50 1550.0 nM
- KMT2A (lysine methyltransferase 2A): Potency 10000.0 nM
- MAPT (microtubule associated protein tau): Potency 25118.9 nM; Potency 3981.1 nM
- POLB (DNA polymerase beta): Potency 28183.8 nM
- BAZ2B (bromodomain adjacent to zinc finger domain 2B): Potency 35481.3 nM
- APEX1 (apurinic/apyrimidinic endodeoxyribonuclease 1): Potency 25118.9 nM

Compound: Rubidomycin hydrochloride
